microRNA set: Acyl chain remodeling of DAG and TAG
Species: Homo sapiens
Database: miEAA, miRPathDB Reactome mature

microRNAs (1):
hsa-miR-4727-5p
